GO term: flavone metabolic process
Species: Rattus norvegicus
Database: Gene Ontology annotations
Description: The chemical reactions and pathways involving flavones, a class of pigmented plant compounds based on 2-phenyl-4H-1-benzopyran-4-one (2-phenylchromone).
Identifier: GO:0051552
Synonyms: flavone metabolism
Parent terms: is a flavonoid metabolic process; is a pigment metabolic process
Child terms with annotated genes: quercetin catabolic process (1)
Aspect: biological process
Evidence codes: IBA biological aspect of ancestor; ISO sequence orthology

Genes annotated directly (3):
- Ugt1a1 (UDP glucuronosyltransferase family 1 member A1): involved in, IBA; ISO
- Ugt1a8 (UDP glucuronosyltransferase family 1 member A8): involved in, IBA; ISO
- Ugt1a9 (UDP glucuronosyltransferase family 1 member A9): involved in, ISO

Genes annotated directly: involved in, IBA (5):
- Ugt1a7c (UDP glucuronosyltransferase 1 family, polypeptide A7C)
- Ugt1a2 (UDP glucuronosyltransferase 1 family, polypeptide A2)
- Ugt1a5 (UDP glucuronosyltransferase family 1 member A5)
- Ugt1a3 (UDP glycosyltransferase 1 family, polypeptide A3)
- Ugt1a6a (UDP glucuronosyltransferase family 1 member A6a)

Further genes annotated to more specific terms (1):
Lct
